Organism: Heterocephalus glaber
Source: singleCellBase
Tissue: Spleen

Markers, PMID 31751331 (1):
- Cd14 (CD14 molecule)

Cell type: Neutrophuls, Spleen
Subtypes: Neutrophils
Papers: Single-cell transcriptomics of the naked mole-rat reveals unexpected features of mammalian immunity
